Relations of Homo sapiens RAB7B in curated interaction databases, through Pathway Commons

RAB7B interacts with APP (BioGRID) [PMID 21832049]; APPBP2 (IntAct/BioGRID) [PMID 32296183]; ATE1 (IntAct/BioGRID) [PMID 28514442, 33961781]; ATG4B (BioGRID) [PMID 28835545]; CHM (IntAct/BioGRID) [PMID 28514442, 33961781]; CHML (IntAct/BioGRID) [PMID 28514442, 33961781]; CIT (BioGRID) [PMID 31586073]; FLCN (BioGRID) [PMID 28656962]; MAP1LC3A (BioGRID) [PMID 28835545]; RABGGTA (IntAct/BioGRID) [PMID 28514442, 33961781]; RABGGTB (IntAct/BioGRID) [PMID 28514442, 33961781]; RAP1B (IntAct/BioGRID) [PMID 21988832]; RILP (BioGRID) [PMID 18552835]; RNF115 (BioGRID) [PMID 12972561]; SDHB (BioGRID) [PMID 33961781].